# somite 8

Organism: Danio rerio
Source: FishEnrichr library Phenotype GeneRIF Predicted zscore
Set type: genes predicted for the term from their co-expression with genes already linked to it

Genes (76):
actc2, akt2, amotl2a, bmp10, cav1, cav3, cdh2, chrnd, cmlc1, col18a1a, col4a5, cxcl12b, dld, dmd, dtnba, dusp6, epha4a, ephb4a, etv4, fbl, fgf3, flncb, foxc1a, frem3, gas6,
gata5, gata6, gpc4, gpib, heg1, hspb11, hspb7, id1, itga5, jam3b, kcnh6a, kdr, lfng, lrrc39, macf1a, mcamb, mef2ca, meis1b, msrb3, myh10, mylk3, myo18ab, myo1cb, notch1b, nppa,
plod1a, popdc2, ppp2r3a, ptch2, rnf207b, rock2a, slc43a1a, smo, smyd1b, smyhc1, sptan1, stac3, styxl2, tbx20, tgfb2, tnnt2a, trim63a, trpv4, unc45b, vclb, vdac2, wnt5b, yap1, ybx1, zeb1b,
znf503
